Organism: Mus musculus
Source: Alliance of Genome Resources disease annotations
Evidence codes: IEA electronic annotation

Associated genes (1):
- Retreg1 (reticulophagy regulator 1): implicated via orthology, IEA based on RETREG1 (Hsa)

Disease: hereditary sensory and autonomic neuropathy type 2B
A hereditary sensory and autonomic neuropathy type 2 characterized by early childhood onset of distal sensory impairment that has material basis in homozygous mutation in the RETREG1 gene on chromosome 5p15.
Identifier: DOID:0070150
Synonyms: hereditary sensory and autonomic neuropathy, type IIB; HSAN2B; RETREG1-RELATED CONDITION
Parent terms: is a hereditary sensory and autonomic neuropathy type 2
